Factor: Tbpl1 (TATA box binding protein-like 1)
Species: Mus musculus
Database: ChIP-Atlas target genes
Method: ChIP-seq peaks within 1 kb of the transcription start site, averaged over public experiments; at most 1,000 genes are listed

Genes ranked by mean peak score (1000):
Clptm1, Atf6, Mff, Nuf2, Mvk, Mmab, Pole3, 4933430I17Rik, Rpl21, Flad1, Cox6c, Atg4c, Rnf7, Dynlt2a2, Dynlt2a3, Atg5, Ermardl2, Tcte3, Ermardl1, Gorasp2, Med18, Arfgap2, Riok1, Psmd9, Cage1,
Fitm2, Ermard, Gtsf1, Mtmr10, Rps12, Tcp1, Mrpl18, Med6, Chmp6, Bbs5, Opa1, Smarca5, Dph6, Atr, 1700065D16Rik, Zranb2, Rps23, Napg, Clasp1, Cdk7, Fra10ac1, Get4, Rps27a, Clhc1, Gss,
Ttc32, Eftud2, Dnaaf19, Obi1, Adprh, Mat2a, Atxn7l3b, Borcs7, Actr10, Aasdh, Tsfm, Mthfs, Gorab, Arf6, Bnip1, Rptor, Slc35b1, Pex11b, Gtf2b, Ndufs1, Eef1b2, Atp6v1h, Rfesd, Hbs1l, Dbi,
3110009E18Rik, Virma, Nudt5, Get1, Cdc123, Pan3, Tmed2, Rpl3, Ufl1, Ubox5, Fastkd5, Gmfb, Rrp15, Wdr43, Tchp, Ndufs4, Ipo9, Cfap65, Mrpl45, Atad5, Cenps, Rpl34-ps1, Rpl34, Eif3a, Tmem230,
Bod1l, Stk32c, Lrrc27, Ark2n, Pold3, Stam, Gtf2f2, Lsm6, Dis3l2, Coil, Prkaca, Arfgef1, Ppia, Cox5a, Tax1bp1, Gspt1, Fam227b, Dtwd1, Mis18bp1, Ubxn1, Tsn, Lamtor5, Pbk, Ints4, Slc25a32,
Dcaf13, Dync1i2, Ccnc, Cct4, Klhdc1, Sass6, Ndufs2, Mthfsl, Asmt, Psmd12, Psma6, Rpl37, Tmem39a, Copb1, Zbtb26, Rabgap1, Erlin2, Tyw3, Tmem87a, Ganc, Cryz, Mrps35, Repin1, Snrnp48, Ddx41,
Klhl18, Kif9, Ift22, Cops6, Rpl35a, Iqcg, Yeats4, Stk33, Vps29, Rad9b, Msra, Mrps11, Mrpl46, Fntb, Cdkal1, Rtcb, Leng8, Mcl1, Washc4, Cul2, Kbtbd3, Aasdhppt, Itgb3bp, Efcab7, Dnajc16,
Bsdc1, Stxbp4, Rnf212b, Cox11, Aaas, Ankle2, Npas4, Harbi1, Cutc, Cox15, Atg13, Sdad1, Usp8, Mccc1, Hps5, Gtf2h1, Blmh, G3bp2, Zfp560, Lig4, Dhx9, Abhd13, Rhot1, Crisp2, Mblac1,
Erlec1, Asb3, Wdr12, Carf, Zfp846, Ddx39a, Mcrs1, Rab5if, Otud6b, Mapk6, Pan2, Sfswap, Tomm20, Dync1li2, Nvl, Cox7b2, Rsrc2, Kntc1, Tmem128, Exoc5, Ap5m1, Ufsp2, Mrpl44, Inpp5k, Cfap96,
Rbl1, Lsm8, Ptcd2, Mrps27, Ccdc172, Clcn7, Senp7, Cops4, Idh3b, Zfp868, Thumpd3, Ppp6c, Mtif3, Rad50, Nprl3, Ier3ip1, Dnaaf10, Pno1, Ndufb5, Mrpl47, Cebpg, Uba2, Cgrrf1, Xpc, Lsm3,
Zbtb49, Lyar, Timm50, Pyroxd1, Pcyt1a, Xpo5, Tmem250, Ssbp1, Ppp1r7, Polh, Pask, Spa17, Siae, 4833420G17Rik, Yif1b, Pes1, Tbc1d2, Sugt1, Snrpg, Frg1, Tmx1, Mrpl35, Ppp1r15b, Nsmce1, Ppp4r3b,
LTO1, Cog7, Rnf6, Nudt15, C330018D20Rik, Trip4, Ccdc13, Ciao2b, Cfap69, Synj2bp, Lancl1, S2bpcox16, Arhgap11a, Cep63, Anapc13, Adissp, Zswim8, Tia1, Dhx16, Slc30a6, Polr2d, Nbas, Vta1, Ndufa9, Mdh1b,
Fastkd2, Polr2e, Ropn1l, Gpatch8, Chmp7, Aarsd1, Ndufv2, Bub3, Smim30, Cdk5rap2, Ccdc61, Btf3, Slc35a1, Eef1akmt1, Trmo, Tmem38b, Nme6, Ift52, Prpsap2, Hspa12a, Eno4, Cep295, Zdhhc21, Srek1, Snrpd1,
Lyrm4, Fars2, Ubxn11, Pop7, Aebp2, Rpn2, Ndufa10, Mroh8, Ap3m1, Adk, Tnpo3, C87436, Ptcd3, Polr1a, Slc38a12, Nat9, Map2k7, Mapkap1, Yipf5, Hint3, Dynlt1b, Commd10, Secisbp2l, Ncln, Sdhaf4,
Pdcl, Eef2kmt, Xrcc6, Desi1, Tpp2, Snx19, Rpl27a, Oaz2, Ilf3, Gid8, Dido1, Nfat5, Flywch1, Wdr36, Rbbp5, Pdxdc1, Mpv17l, Cyb5b, Rnaseh2b, Srsf5, Smu1, Psmd1, Pabpc6, Nup85, Clpx,
Stk38, Exd2, Mrpl39, Upf1, Smarca4, Skp1, Tmem116, Erp29, Lrch4, Hdhd3, Ddx23, B9d1, Arl6, Urgcp, Prdm9, Fdft1, Mrps7, Gga3, Taf11, Stk35, Ptdss2, Pih1d1, Noc3l, Aldh16a1, Rab14,
Snupn, Eif2b5, Tbc1d13, Sh3bgrl2, Sfi1, Prpf3, Epg5, Kif5b, Golga7, Asz1, Mrpl11, Mgst3, Ift56, Stx8, Nsmce3, Cfap52, Srp14, Dars1, Tkfc, Ddb1, Coa6, Eed, Aggf1, Wdr73, Scpep1,
Mtrex, Hnrnpm, Dhx29, Ube2z, Pigu, Chfr, Dpy19l4, Capza2, Tbcd, Sec61a1, Oasl1, Dguok, Naca, Raf1, Rab8a, Zfp62, Tomt, Lamtor1, Cdc45, Orc5, Bud13, Ppih, Gtf3c4, Gdi2, Ddx31,
Gar1, Ccdc62, Catspere1, Atxn2l, Smc5, Mre11a, Ankrd49, Cfap20, Ttc14, Tmem209, Ssmem1, Rpl38, Psmb2, Ermp1, Slc25a31, Rabl6, Ppm1l, Wdr37, Ubl7, Trmt10a, Mttp, Golga1, Tbpl1, Tars1, Polr3b,
Eif3d, Dtwd2, Scrib, Ptpn1, Commd1, Dnajb1, Taf1a, Snu13, Kdm5a, Rpl31, Pinx1, Tmem242, Oxnad1, Osbpl1a, Dph3, Txnl4b, Txndc17, Prrc2c, Glce, Dhx38, Cactin, Birc5, 4933427D14Rik, Snrpb2, Serp1,
Eif2a, Clgn, Trrap, Smarcal1, Spdya, Thoc1, Spef1l, Cox7a2, Tfg, Rnpc3, Prmt7, AI429214, Rpl18a, Lsg1, Lancl2, Ndufaf5, Mapkbp1, Hsf5, Esf1, Rft1, Mrpl52, Bbs7, Uqcrfs1, Tex30, Ints2,
Gm5617, Tbck, Selenof, Rps13, Hs2st1, Cluh, Aimp1, Serbp1, Faim, Ptgr2, Nudc, Tomm7, Psmc3, Pfkp, Hace1, Tpk1, Rimklb, Nubpl, Mars2, Cmss1, Cep43, Psmg2, Nup188, Vcf1, Dolk,
Mtnap1, Cep76, Cct8, Uchl5, Ro60, Csde1, Thg1l, Rbl2, Mageb3, Immt, Fbxo8, Ctdspl2, Cep44, Unk, Gnl2, Ep400, Dnajc27, Noazfp, Ufm1, Srp19, Rnf113a1, Pcnx1, Ndufa1, Zbtb41, Slc25a21,
Shq1, Sec61b, Kdm3a, Alg2, Tmem222, Strap, Gale, Als2, Zfp933, Ogdh, Iba57, Eef1g, Asb7, Cdip1, Zc3h18, Usp1, Taf3, Ppox, Kctd20, Tcf4, Sae1, Crot, Crcp, Atp5mc2, Zfp644,
Tdrd5, Gtf3c3, Sccpdh, Gtf2h3, Eif2b1, Ube3a, Ppif, Eif4e2, Chmp3, Zfp433, Supv3l1, Qsox1, Mterf1a, Mcfd2, Gm32687, Lrriq3, Fyco1, Fpgt, Arl6ip1, Arf1, Ncbp2, Golga4, Fem1b, Ints15, Dynlt1f,
Dynlt1c, Ccni, 2010109A12Rik, Ncbp2as2, Plaat5, Armc8, Pura, Hjurp, Dynll1, A730008H23Rik, Tmem33, Rasa1, Ilf2, Zscan21, Usp2, Srek1ip1, Mrps30, Lrwd1, Cwc27, Alkbh5, Alkbh4, Triap1, Tmem214, Poc5, Naa40,
Mrps18a, Gatc, Tspan4, Polr2l, Ndufa6, Pnn, Jagn1, Rad54b, Mrps21, Ppp3r2, Pomp, Smc1a, Rnf115, Ribc1, Polr3c, Dcp1a, Calm2, 4921524J17Rik, Tyw5, Slc39a3, Pitpnb, Ndel1, Maip1, Knl1, Zscan12,
Vcpkmt, Tgoln2, Tgoln1, Rnaseh1, Psmb4, Nup205, Lrrc49, Aldh1a2, Trmt5, Slc38a6, Rps7, Rab33b, Metap1d, Cxxc1, Bcl7b, Taf6, Lsm12, Heatr1, Gpr155, Gmcl1, Ercc6, Dele1, Cnpy4, Atp6v1f, Stil,
Ppm1g, Lgals8, Crebl2, Zfp637, Pdap1, Bud31, Tbrg4, Raver1, Med16, Fubp3, Fam161b, Dnlz, Coq6, Cop1, Tbc1d19, Snx3, Hormad1, Hnrnpf, Ccar1, Vps26c, Tnpo2, Tmbim4, Spdl1, Med30, Map10,
Siral2, Drc8, Topbp1, Smim12, Otub2, Huwe1, Dhx37, Coq5, Zfp511, Tubgcp2, Lysmd3, Cpsf1, Skic8, Tmem183a, Timm44, Rps15a, Ppie, Nubp1, Lrrc61, Pgls, Mkrn3, Eif4a3, Wdr20, Trim24, Srp68,
Smc2, Zbtb9, Msto1, Ccnq, Aatf, Gpn3, Fam216a, Epc1, Dus2, Ddx28, Zdhhc1, Entpd5, Bbof1, Zfp322a, Sart3, Nol11, Iscu, Coq9, Ciapin1, Zfp213, Vdac2, Rab11a, Map3k4, Fastk, Zpbp,
Tm9sf3, Sacm1l, Poldip3, Spint5, Hemk2, Lnpk, Fmc1, Ddx52, Zfp512b, Pigbos1, Pigb, Cntln, Ciao2a, Scnm1, Lysmd1, Impa1, Ctnna3, Zfp382, Tatdn3, Nsl1, Phf5a, Aco2, Sf3b3, Rars2, Psmc6,
Orc3, Cog4, Cisd2, Ccdc181, Rnf180, Mettl14, Dhx40, Btbd8, Tmem43, Sucla2, Chchd4, Ubxn2b, Ubr1, Tmem87b, Strn, Mrpl15, Med23, Matr3, Mapk7, Clptm1l, Senp1, Pfkm, Gfpt1, Cdc37l1, Angel2,
Yipf3, Tmed3, Ric8b, Polr1c, Gnaq, Brap, Acad10, Zfp617, Scrn3, Psma2, Mrpl32, Mdm2, Haus4, Cirsr, Ccdc15, Acp2, Usp34, Taf2, Nt5dc1, Mtmr2, Bclaf1, Tent2, Srd5a1, Nsun2, Hdhd2,
Wdr5, Prpf40a, Cep70, Arl6ip6, Wdr19, Smim8, Pola2, Nol7, Mtg1, Mrpl9, Eif2d, Dnaaf11, Cct2, Yae1d1, Sec61g, Mtif2, Mrpl1, Fkbp4, Sft2d1, Polrmt, Pkig, Fam13b, Cdkn2c, Ppip5k2, Gin1,
Cstf1, Cipc, Aurka, Tbc1d5, Rpp30, Kif23, Cnbp, Abca16, Aar2, Rorc, Rere, Fancc, Cep192, Zfp286, Ttc4, Ndfip2, Siah1a, Pdcd2l, Mrpl30, Mitd1, Hat1, Edrf1, Adam2, Zkscan6, Xpo6,
Usp39, Ndc80, Mtf2, Mtch2, Cox8c, Usp32, Tmem80, Rbmxl2, Pex7, Ndufb8, Nae1, Deaf1, Ca7, Rfc4, Luc7l, Wrnip1, Abcf3, Zfp422, Zdhhc7, Uhmk1, Spout1, Rspry1, Psme3ip1, Psma4, Gramd1c,
Eral1, Actr3, AY074887, Zgpat, Rbm46, Prmt5, Lyrm2, Fam204a, Ccz1, Atxn7l2, Arfrp1, Zfp26, Rpp38, Pnisr, Trappc8, Setdb2, Serpinb6a, Rps29, Ripk1, Nt5el, Hpf1, Gm45935, Dctn6, Cab39l, Slc25a39,
Sec24a, Rexo4, Phf14, Pak1ip1, Sugp2, Rpap1, Ndufs7, Mmaa, Hsp90aa1, Cfap36, Armc6, Zc3h6, Rad18, Pbld2, Nsa2, Map2k2, Hnrnph3, Gfm2, Anapc4, Abca14, Tmf1, Snrnp70, Klhl20, Ipo4, Eif3e,
Alms1, Zfp706, Rpl6, Mterf1b, Cherp, Cfap97, Smarcad1, Ppp4r3a, Nrf1, Faah, Taf1d, 9430015G10Rik, Bkgd, Sepsecs, Rab7, Msh3, Dhfr, Ap1m1, Spesp1, Snrpd2, Rtf2, Qpctl, Kif1b, Ireb2, Dnajb12
